# Repair Schwann cell, Sciatic nerve

Organism: Mus musculus
Source: CellMarker 2.0
Tissue: Sciatic nerve
Condition: normal

Marker genes (2):
- Ncam1 (neural cell adhesion molecule 1): experiment (PMID 33263277)
- Ngfr (nerve growth factor receptor (TNFR superfamily, member 16)): reported as p75; experiment (PMID 33263277)

Papers: Analysis of the immune response to sciatic nerve injury identifies efferocytosis as a key mechanism of nerve debridement. eLife 2020 (PMID 33263277)
